AbrB iModulon
Bacillus subtilis 168, iModulonDB, dataset modulome

Regulator: AbrB
Category: Lifestyles
Overlap with the known regulon: precision 87%, recall 7%
Method: independent component analysis of an RNA expression compendium
Expression variance explained: 2.49%

Member genes:
- skfA (BSU_01910): spore killing factor
- skfB (BSU_01920): AdoMet radical sactisynthase
- ybdN (BSU_02040): unknown [Function unknown]
- ycgJ (BSU_03160): unknown [Secondary metabolite biosynthesis, transport, and catabolism]
- hxlA (BSU_03460): 3-hexulose-6-phosphate synthase [Carbohydrate transport and metabolism]
- phrH (BSU_06839): secreted regulator of the activity of phosphatase [[protein|BA85E2C2E2A6B76FAFA31EBDBF466324C9B021C8]]
- yfmG (BSU_07480): unknown [Function unknown]
- yjdB (BSU_11990): unknown
- sivC (BSU_15960): inhibitor of entry into sporulation
- sdpA (BSU_33750): unknown
- sdpB (BSU_33760): unknown
- sdpC (BSU_33770): toxin, kills non-sporulating cells
- sdpR (BSU_33790): transcriptional regulator ([SW|ArsR family]) [Transcription]
- cypX (BSU_35060): cytochrome P450, cyclo-l-leucyl-l-leucyl dipeptide oxidase
- yvmC (BSU_35070): cyclodipeptide synthase [Function unknown]
- pchR (BSU_35080): transcription factor ([SW|MarR family]) [Transcription]
- yxbC (BSU_39880): unknown [Function unknown]
- yxbB (BSU_39890): putative S-adenosyl-L-methionine-dependent methyltransferase
- yxbA (BSU_39900): putative D-aspartate ligase [Function unknown]
- yxnB (BSU_39910): unknown
- asnH (BSU_39920): asparagine synthase (glutamine-hydrolysing) [Amino acid transport and metabolism]
- yxaM (BSU_39930): unknown [Intracellular trafficking and secretion]
- yydF (BSU_40180): secreted peptide
